Therapeutic Target Database, preclinical target

Drugs by highest clinical status
Preclinical: MS012; BIX-01294 (inhibitor); A-366 (inhibitor)
Investigative: UNC0321 (inhibitor); BRD9539 (inhibitor); UNC0642 (inhibitor); UNC0638 (inhibitor)

Function: H3K9me represents a specific tag for epigenetic transcriptional repression by recruiting HP1 proteins to methylated histones. Also mediates monomethylation of 'Lys-56' of histone H3 (H3K56me1) in G1 phase, leading to promote interaction between histone H3 and PCNA and regulating DNA replication. Also weakly methylates 'Lys-27' of histone H3 (H3K27me). Also required for DNA methylation, the histone methyltransferase activity is not required for DNA methylation, suggesting that these 2 activities function independently. Probably targeted to histone H3 by different DNA-binding proteins like E2F6, MGA, MAX and/or DP1. May also methylate histone H1. In addition to the histone methyltransferase activity, also methylates non-histone proteins: mediates dimethylation of 'Lys-373' of p53/TP53. Also methylates CDYL, WIZ, ACIN1, DNMT1, HDAC1, ERCC6, KLF12 and itself. Histone methyltransferase that specifically mono- and dimethylates 'Lys-9' of histone H3 (H3K9me1 and H3K9me2, respectively) in euchromatin.
EC number: EC 2.1.1.-
Class: Methyltransferase
Synonyms: Protein G9a; NG36; Lysine N-methyltransferase 1C; KMT1C; Histone H3-K9 methyltransferase 3; HLA-B-associated transcript 8; H3-K9-HMTase 3; G9A; Euchromatic histone-lysine N-methyltransferase 2; C6orf30; BAT8
Gene: EHMT2
Target: Histone-lysine N-methyltransferase EHMT2 (EHMT2)
